# Ambiguous genitalia, male

Organism: Homo sapiens
Source: Enrichr library DisGeNET
Set type: genes associated with a disease
Resource: https://www.disgenet.org

Genes (9):
CYP11A1 HSD3B2 MKS1 POR SRD5A2 SRY TBX15 TSPYL1 WT1
